PMC9710780-pone.0278155.s001.xlsx-Up-reg DEG-OPC
Homo sapiens, Enrichr library Rummagene signatures

Study: PMC9710780
Set type: gene sets mined from supplementary tables of open-access papers
Resource: https://rummagene.com/

Labelled up (39):
- ARID5B (AT-rich interaction domain 5B)
- BCL6 (BCL6 transcription repressor)
- CCNH (cyclin H)
- CDK14 (cyclin dependent kinase 14)
- CNTN3 (contactin 3)
- CST3 (cystatin C)
- DNM3 (dynamin 3)
- DST (dystonin)
- EDIL3 (EGF like and discoidin domains 3)
- FAM13C (family with sequence similarity 13 member C)
- FXR1 (FMR1 autosomal homolog 1)
- HDAC4 (histone deacetylase 4)
- HIBCH (3-hydroxyisobutyryl-CoA hydrolase)
- HNRNPU (heterogeneous nuclear ribonucleoprotein U)
- HSP90AA1 (heat shock protein 90 alpha family class A member 1)
- HSP90AA4P (heat shock protein 90 alpha family class A member 4, pseudogene)
- HSPA1A (heat shock protein family A (Hsp70) member 1A)
- IL6ST (interleukin 6 cytokine family signal transducer)
- ITGA8 (integrin subunit alpha 8)
- KCNAB1 (potassium voltage-gated channel subfamily A regulatory beta subunit 1)
- KCND2 (potassium voltage-gated channel subfamily D member 2)
- KCNQ3 (potassium voltage-gated channel subfamily Q member 3)
- KIAA1958 (KIAA1958)
- KIZ (kizuna centrosomal protein)
- KLHL1 (kelch like family member 1)
- MEIS2 (Meis homeobox 2)
- NEBL (nebulette)
- OSBPL1A (oxysterol binding protein like 1A)
- PARD3 (par-3 family cell polarity regulator)
- PDE4B (phosphodiesterase 4B)
- PGAP1 (post-GPI attachment to proteins inositol deacylase 1)
- PIP4K2A (phosphatidylinositol-5-phosphate 4-kinase type 2 alpha)
- PNISR (PNN interacting serine and arginine rich protein)
- RXRA (retinoid X receptor alpha)
- SEM1 (SEM1 26S proteasome subunit)
- TMOD1 (tropomodulin 1)
- UBR5 (ubiquitin protein ligase E3 component n-recognin 5)
- UNC5D (unc-5 netrin receptor D)
- ZNF608 (zinc finger protein 608)
